# purine nucleotide biosynthetic process

Organism: Nakaseomyces glabratus CBS 138
Source: Gene Ontology annotations
Aspect: biological process
Evidence codes: IEA electronic annotation

The chemical reactions and pathways resulting in the formation of a purine nucleotide, a compound consisting of nucleoside (a purine base linked to a deoxyribose or ribose sugar) esterified with a phosphate group at either the 3' or 5'-hydroxyl group of the sugar.

Genes annotated directly (1):
- CAGL0K10780g: acts upstream of or within, IEA

Further genes annotated to more specific terms (20):
CAGL0L02805g, CAGL0M00484g, CAGL0I04444g, ATP9, ATP6, ADE2, ATP2, CAGL0B00638g, CAGL0K04499g, CAGL0A03366g, CAGL0B02794g, APT1, CAGL0H07887g, CAGL0D03168g, CAGL0M13277g, CAGL0G07425g, CAGL0K05027g, ATP8, ATP16, CAGL0H02893g

Identifier: GO:0006164
Synonyms: purine nucleotide anabolism; purine nucleotide biosynthesis; purine nucleotide formation; purine nucleotide synthesis
Parent terms: is a purine nucleotide metabolic process; is a nucleotide biosynthetic process; is a purine-containing compound biosynthetic process
Child terms with annotated genes: purine ribonucleotide biosynthetic process (18); NAD+ biosynthetic process (2); purine nucleotide salvage (4)
